mitochondrion autophagosome adaptor activity
Homo sapiens, Gene Ontology annotations

The binding activity of a molecule that brings together a mitochondrial membrane and an autophagosome membrane during mitophagy.

Identifier: GO:0140580
Synonyms: mitophagy receptor
Parent terms: is a autophagosome-membrane adaptor activity
Aspect: molecular function
Evidence codes: IBA biological aspect of ancestor; IDA direct assay

Genes annotated directly (1):
- BNIP3 (BCL2 interacting protein 3): enables, IDA PMID:22505714; IBA
